2 iron, 2 sulfur cluster binding
Mus musculus, Gene Ontology annotations

Binding to a 2 iron, 2 sulfur (2Fe-2S) cluster; this cluster consists of two iron atoms, with two inorganic sulfur atoms found between the irons and acting as bridging ligands.

Identifier: GO:0051537
Synonyms: 2 Fe 2 S cluster binding; 2 iron, 2 sulphur cluster binding; 2Fe-2S cluster binding; diiron disulfide cluster binding; diiron disulphide cluster binding; iron-sulfur cluster 2Fe-2S binding
Parent terms: is a iron-sulfur cluster binding
Aspect: molecular function
Evidence codes: IBA biological aspect of ancestor; IEA electronic annotation; ISO sequence orthology; ISS sequence or structural similarity

Genes annotated directly (11):
- Aox1 (aldehyde oxidase 1): enables, IEA; ISS; ISO
- Ciapin1 (cytokine induced apoptosis inhibitor 1): enables, ISS; IEA; ISO
- Cisd1 (CDGSH iron sulfur domain 1): enables, IEA; ISS; IBA; ISO
- Cisd2 (CDGSH iron sulfur domain 2): enables, IEA; ISS; IBA; ISO
- Cisd3 (CDGSH iron sulfur domain 3): enables, IEA; ISS; IBA; ISO
- Fdx1 (ferredoxin 1): enables, IEA; ISS; ISO
- Fxn (frataxin): enables, IBA; IEA; ISO
- Nfu1 (NFU1 iron-sulfur cluster scaffold): enables, IEA; ISO
- Rfesd (Rieske (Fe-S) domain containing): enables, IEA; IBA
- Slc25a39 (solute carrier family 25, member 39): enables, ISS; IEA; ISO
- Xdh (xanthine dehydrogenase): enables, IEA; ISS; ISO

Genes annotated directly: enables, IEA (5):
Aifm3, Bola2, Cmah, Fdx2, Uqcrfs1

Genes annotated directly: enables, IBA (4):
AK157302 Isca1 Isca2 Iscu

Genes annotated directly: enables, IEA; ISS (4):
- Aox2 (aldehyde oxidase 2)
- Aox3 (aldehyde oxidase 3)
- Aox4 (aldehyde oxidase 4)
- Sdhb (succinate dehydrogenase complex, subunit B, iron sulfur (Ip))
